Structure: adult Dh44 neuron of pars intercerebralis
Species: Drosophila melanogaster
Database: Alliance of Genome Resources curated wild-type expression
Description: Diuretic hormone 44 (DH44)-expressing neuron of the adult having a cell body in the pars intercerebralis. There are three of these cells per hemisphere and they all coexpress leucokinin receptor (Cannell et al., 2016). These DH44 neurons synapse with Hugin neurons in the pars intercerebralis, the subesophageal zone and along the midline of the brain between these regions (King et al., 2017). Their subesophageal arborization is predominantly in the prow (Lee et al., 2015). It exits the brain via the nervus corporis cardiaci (McKim et al., 2024) and axons project to the foregut, anterior midgut and crop (Dus et al., 2015). It can be directly activated by the presence of nutritive sugars (Dus et al., 2015) or a small subset of amino acids (Yang et al., 2018) in the hemolymph.
Identifier: FBbt:00047127
Synonyms: adult DH44 PI neuron; adult DH44+ PI neuron; adult m-NSC DH44
Parent terms: is a chemosensory neuron; is a Dh44 neuron of pars intercerebralis; is a adult neurosecretory cell of pars intercerebralis; is a adult Dh44 neuron of brain; is a adult gut-innervating neuron; is a adult sensory neuron; is a adult ring gland projection neuron

Genes expressed here (8):
- Sik2 (Salt-inducible kinase 2): (adult stage, in situ reporter) PMID:25702579
- CenB1A (Centaurin beta 1A): (adult stage, in situ reporter) PMID:19846720
- Trpgamma (Transient receptor potential cation channel gamma): (adult stage, in situ reporter) PMID:35416769
- Ilp2 (Insulin-like peptide 2): (adult stage, in situ reporter) PMID:19846720
- CNMaR (CNMamide Receptor): (adult stage, in situ reporter) PMID:33740429
- Dh44 (Diuretic hormone 44): (adult stage, in situ reporter) PMID:26074004; (adult stage, in situ reporter) PMID:25702579; 8 more
- Slob (Slowpoke binding protein): (adult stage, RT-PCR) PMID:19846720
- Lkr (Leucokinin receptor): (adult stage, immunohistochemistry) PMID:26896569
